Drugs and their targets in the Therapeutic Target Database (DSigDB)
Organism: Homo sapiens

Tg-101348: inhibitor of JAK2; drug s of JAK2
5-phenyl-1H-indazol-3-amine: inhibitor of JAK2
XL019: inhibitor of JAK2; drug s of JAK2
thiram: inhibitor of JAK2
152-97-6: drug s of JAK2
LY2784544: drug s of JAK2
Ruxolitinib phosphate: multitarget of JAK2; inhibitor of JAK2; drug s of JAK2
Pacritinib: drug s of JAK2, FLT3
AGN-PC-07ZVK3: multitarget of JAK2, HDAC1; inhibitor of JAK2, HDAC1; drug s of JAK2, HDAC1
Baricitinib: drug s of JAK2, JAK1
Ruxolitinib: drug s of JAK2, JAK1
AZD1480: drug s of JAK2, JAK1
CP690550: inhibitor of JAK3; drug s of JAK3
Tasocitinib: inhibitor of JAK3, JAK2; drug s of JAK3
AGN-PC-00EBH8: inhibitor of JAK3
s-hexylglutathione: inhibitor of JAK3, GLO1
CHEMBL584052: inhibitor of JAK3, JAK2
Tyrphostin B42: inhibitor of JAK3, JAK2, EGFR
UNII-2WW6I6D1Z1: inhibitor of JUN
CHEMBL16410: inhibitor of JUN
AKOS016203714: inhibitor of JUN; drug s of JUN
CHEMBL250474: inhibitor of JUN
CHEMBL399454: inhibitor of JUN
Pergularinine: inhibitor of JUN, DHFR, PDF
TWS119: inhibitor of JUN, GSK3B, MYC
CHEMBL56173: inhibitor of KCNA3
Correloid: inhibitor of KCNA3
CHEMBL9653: inhibitor of KCNA3
CHEMBL16450: inhibitor of KCNA3
CHEMBL281622: inhibitor of KCNA3
Psora-4: inhibitor of KCNA3; blocker of KCNA3
CHEMBL217096: inhibitor of KCNA5
CHEMBL1091863: inhibitor of KCNA5
CHEMBL217530: inhibitor of KCNA5
CHEMBL1090816: inhibitor of KCNA5
CHEMBL94764: inhibitor of KCNA5
AC1OCF0J: blocker of KCNA5
CHEMBL148159: blocker of KCNA5
CHEMBL1090794: inhibitor of KCNA5
AZIMILIDE: drug s of KCNA5; blocker of KCNA5
